Organism: Mus musculus
Source: miEAA, miRTarBase mature

microRNAs (2):
- mmu-miR-3473c
- mmu-miR-693-5p

microRNA set: Nemp2
